sperm individualization
Homo sapiens, Gene Ontology annotations

The resolution of the male germline syncytium or cyst into individual gametes by packaging each spermatid into its own plasma membrane.

Identifier: GO:0007291
Parent terms: is a developmental process involved in reproduction; is a cellularization; part of spermatid development
Aspect: biological process
Evidence codes: IBA biological aspect of ancestor

Genes annotated directly (3):
- SPEM3 (SPEM family member 3): involved in, IBA
- SPEM1 (spermatid maturation 1): involved in, IBA
- CFAP20 (cilia and flagella associated protein 20): involved in, IBA
